Relations of Homo sapiens ASPA in curated interaction databases, through Pathway Commons

ASPA interacts with ACY3 (IntAct/BioGRID) [PMID 25416956, 25910212, 32296183]; COPS3 (IntAct) [PMID 32814053]; DUSP29 (IntAct/BioGRID) [PMID 32296183]; HUNK (IntAct) [PMID 35914814]; KEAP1 (IntAct) [PMID 25910212]; ONECUT1 (BIND) [PMID 14988562]; PGK2 (IntAct/BioGRID) [PMID 28514442]; PIAS1 (IntAct) [PMID 32814053]; PRNP (IntAct/BioGRID) [PMID 29791485]; RUFY1 (IntAct/BioGRID) [PMID 28514442]; UBQLN2 (IntAct) [PMID 32814053]; UBQLN3 (IntAct) [PMID 32814053]; UBQLNL (IntAct) [PMID 32814053]; WASL (IntAct/BioGRID) [PMID 28514442].